# mitochondrial transport (GO:0006839)

Organism: Caenorhabditis elegans
Source: WormEnrichr library GO Biological Process GeneRIF Predicted zscore
Set type: genes predicted for the term from their co-expression with genes already linked to it

Genes (200):
iff-2 nlp-3 tmem-184 rskn-2 K02D10.1 cps-6 kcc-2 ztf-27 F40A3.6 pdfr-1 cri-3 F45D3.2 har-1 vha-10 fbxl-4 Y82E9BR.14 unc-43 nhr-14 myrf-1 mif-2 Y69A2AR.18 vha-17 C46G7.1 mvk-1 C51E3.9
T10B10.4 lec-3 T12A7.2 sdha-1 mrpl-22 R07E3.1 ncx-2 rpy-1 ttr-18 rpl-23A.1 nhr-19 zyx-1 nac-3 ras-2 F07H5.4 lim-9 rpl-11.2 Y54F10AM.8 txt-19 pho-4 adah-1 F40F8.4 madf-9 ZK470.2 spig-11
ttr-31 pdf-2 cah-3 nep-26 his-71 nrfl-1 lgc-50 sem-4 F44B9.2 tax-6 aldo-1 T01E8.1 adt-2 mak-2 saeg-1 cah-4 mdh-2 tni-4 jph-1 sek-1 ndrr-2 F09E5.3 vha-14 F46G10.2 ppm-2
ZK809.8 ifb-2 ZC190.4 unc-9 klu-2 vha-1 soc-2 let-756 nfki-1 mef-2 mlc-1 egl-44 ucr-2.2 C03A3.2 vha-16 abts-3 let-60 inx-1 pan-1 snf-3 T13H5.1 sir-2.2 srlf-32 pat-4 sup-1
haf-9 cytb-5.2 gyg-1 nkb-3 pde-4 F28B3.10 nssp-70 asb-2 flp-18 gpd-2 K05C4.2 C18B2.3 F21D12.3 aqp-7 slc-25A10 Y15E3A.4 glt-1 nhr-1 C18D11.1 got-1.2 mxl-3 hsp-25 Y43E12A.2 mmad-1 faxc-2
F32B5.6 F37A8.5 unc-96 ldh-1 cex-2 Y22D7AL.10 ifbp-1 apm-1 fbxl-1 ampd-1 aat-5 K11D9.3 xbx-5 meic-1 unc-108 cnb-1 F35B12.9 sfxn-5 timm-23 hlh-11 F45D3.3 kin-1 hif-1 trak-1 wah-1
rcan-1 ras-1 tric-1B.1 camt-1 kvs-5 flp-13 idhg-2 nlp-14 nhr-138 pyp-1 K02C4.5 haf-4 gas-1 arrd-18 H10E21.5 C15H9.9 dyc-1 K11H12.7 F32B5.7 inx-13 ptr-11 vha-4 lron-3 tpa-1 F49E2.2
ncs-2 acy-3 K03A11.5 ifc-1 asg-2 kin-2 dmsr-1 ceh-18 unc-49 atp-5 bca-2 unc-1 vha-13 nep-11 F38B2.4 F53B3.6 act-5 vha-9 kdp-1 nhr-40 F55A11.6 unc-103 vha-20 ucr-2.1 nhr-45
